Organism: Homo sapiens
Source: Harmonizome dataset MW Enzyme Metabolite Associations
Set type: metabolite
Association: protein-metabolite associations from low-throughput or high-throughput metabolomics studies
Measurement: association by data aggregation

Genes (7):
ACAA2 ACADM ACADL HADHB ACOX3 ACAA1 MECR

Gene list: Lauroyl-CoA
A medium-chain fatty acyl-CoA that results from the formal condensation of the thiol group of coenzyme A with the carboxy group of lauric (dodecanoic) acid. (Chemical Entities of Biological Interest Ontology, CHEBI_15521)
Link: https://www.kegg.jp/entry/C01832
